Gene list: retinol transport (GO:0034633)
Species: Danio rerio
Database: FishEnrichr library GO Biological Process GeneRIF Predicted zscore
Set type: genes predicted for the term from their co-expression with genes already linked to it

Genes (87):
- abcc6a (ATP binding cassette subfamily C member 6a)
- ackr3b (atypical chemokine receptor 3b)
- adgrg6 (adhesion G protein-coupled receptor G6)
- akt2 (AKT serine/threonine kinase 2)
- alcamb (activated leukocyte cell adhesion molecule b)
- amotl2a (angiomotin like 2a)
- and1 (actinodin1)
- and2 (actinodin2)
- anxa3a (annexin A3a)
- aqp3a (aquaporin 3a)
- bmp2a (bone morphogenetic protein 2a)
- boc (BOC cell adhesion associated, oncogene regulated)
- cav1 (caveolin 1)
- cd2ap (CD2 associated protein)
- cdon (cell adhesion associated, oncogene regulated)
- cemip2 (cell migration inducing hyaluronidase 2)
- cfl1l (cofilin 1 (non-muscle), like)
- cldnb (claudin b)
- col18a1a (collagen type XVIII alpha 1 chain a)
- col1a1a (collagen, type I, alpha 1a)
- col1a1b (collagen, type I, alpha 1b)
- crb1 (crumbs cell polarity complex component 1)
- creb3l2 (cAMP responsive element binding protein 3 like 2)
- dlc (deltaC)
- dlx3b (distal-less homeobox 3b)
- dusp6 (dual specificity phosphatase 6)
- ephb4b (eph receptor B4b)
- ewsr1a (EWS RNA binding protein 1a)
- fgfr2 (fibroblast growth factor receptor 2)
- foxa2 (forkhead box A2)
- foxc1b (forkhead box C1b)
- foxq1a (forkhead box Q1a)
- fzd2 (frizzled class receptor 2)
- fzd7a (frizzled class receptor 7a)
- gli2a (GLI family zinc finger 2a)
- gpc4 (glypican 4)
- grhl1 (grainyhead like transcription factor 1)
- inppl1a (inositol polyphosphate phosphatase like 1a)
- ism1 (isthmin 1)
- itga8 (integrin subunit alpha 8)
- itgb8 (integrin subunit beta 8)
- jupa (junction plakoglobin a)
- kitlga (kit ligand a)
- klf6a (KLF transcription factor 6a)
- krt8 (keratin 8)
- lamb1a (laminin subunit beta 1a)
- loxl3b (lysyl oxidase like 3b)
- lum (lumican)
- mmp11a (matrix metallopeptidase 11a)
- mmp14a (matrix metallopeptidase 14a (membrane-inserted))
- mmp14b (matrix metallopeptidase 14b (membrane-inserted))
- mmp2 (matrix metallopeptidase 2)
- myo5b (myosin VB)
- naca (nascent polypeptide associated complex subunit alpha)
- net1 (neuroepithelial cell transforming 1)
- nog1 (noggin 1)
- nox1 (NADPH oxidase 1)
- osr1 (odd-skipped related transcription factor 1)
- pax9 (paired box 9)
- plod1a (procollagen-lysine, 2-oxoglutarate 5-dioxygenase 1a)
- pmelb (premelanosome protein b)
- prdm1a (PR domain containing 1a, with ZNF domain)
- rbp3 (retinol binding protein 3)
- rpl22 (ribosomal protein L22)
- rpl36 (ribosomal protein L36)
- rpl5a (ribosomal protein L5a)
- rps19 (ribosomal protein S19)
- sdc2 (syndecan 2)
- sec31a (SEC31 homolog A, COPII coat complex component)
- selenon (selenoprotein N)
- sema3d (sema domain, immunoglobulin domain (Ig), short basic domain, secreted, (semaphorin) 3D)
- sfrp1a (secreted frizzled-related protein 1a)
- shha (sonic hedgehog signaling molecule a)
- shhb (sonic hedgehog signaling molecule b)
- smad1 (SMAD family member 1)
- smo (smoothened, frizzled class receptor)
- sp9 (sp9 transcription factor)
- sparc (secreted protein, acidic, cysteine-rich (osteonectin))
- tfap2a (transcription factor AP-2 alpha)
- tfap2c (transcription factor AP-2 gamma (activating enhancer binding protein 2 gamma))
- tp53bp2a (tumor protein p53 binding protein, 2a)
- tp63 (tumor protein p63)
- twist3 (twist3)
- wls (Wnt ligand secretion mediator)
- wnt5b (wingless-type MMTV integration site family, member 5b)
- yap1 (Yes1 associated transcriptional regulator)
- ybx1 (Y box binding protein 1)
